protein demalonylation (GO:0036046)
Homo sapiens, miEAA, GO Annotations indirect mature

microRNAs (1):
hsa-miR-335-5p
